MAMLD1 (Homo sapiens): relations recorded in curated interaction databases

MAMLD1 interacts with MTNR1A (IntAct/BioGRID) [PMID 26514267]; NFKBIA (BIND) [PMID 9865694]; NUP35 (BioGRID) [PMID 32344865]; PML (BioGRID) [PMID 34795231]; VIRMA (BioGRID) [PMID 29507755]; YES1 (IntAct) [PMID 35044719].